Compound: CHEMBL375188
Species: Homo sapiens
Database: DSigDB
Evidence: Therapeutic Target Database

Inhibitor (4):
AVPR2, AVPR1A, OXTR, AVPR1B
